establishment of mitotic spindle orientation
Schizosaccharomyces pombe, Gene Ontology annotations

A cell cycle process that sets the alignment of mitotic spindle relative to other cellular structures.

Identifier: GO:0000132
Synonyms: establishment of spindle orientation involved in mitotic cell cycle; mitotic spindle orientation; orienting of mitotic spindle
Parent terms: is a establishment of mitotic spindle localization; is a establishment of spindle orientation
Aspect: biological process
Evidence codes: IBA biological aspect of ancestor

Genes annotated directly (1):
- ubx3 (UBX domain-containing protein Ubx3): involved in, IBA
